# intraflagellar transport complex destabilized

Organism: Caenorhabditis elegans
Source: WormBase phenotype annotations

The intracellular complex of proteins that participates in bidirectional transport of molecules (cargo) along axonemal microtubules is not made up of or does not maintain the proper number or ratio of components as found in control animals.

Genes whose perturbation gives this phenotype (1):
- sql-1 (GRIP domain-containing protein): (allele) WBPaper00042072

Identifier: WBPhenotype:0002160
Parent terms: is a protein complex organization variant
